Organism: Mus musculus
Source: miEAA, NPInter mature

microRNAs (6):
- mmu-miR-200c-3p
- mmu-miR-28a-5p
- mmu-miR-429-3p
- mmu-miR-708-5p
- mmu-miR-200a-3p
- mmu-miR-141-3p

microRNA set: NONMMUG010852
